# SNU61 LARGE INTESTINE TenPx12

Organism: Homo sapiens
Source: Enrichr library CCLE Proteomics 2020
Set type: proteins with high abundance in a cell line or tissue by mass spectrometry
Resource: https://portals.broadinstitute.org/ccle

Genes (502):
ABCB4, ABHD10, ABHD15, ABLIM1, ACBD3, ACBD5, ACCS, ACIN1, ACP3, ACSL5, ACTL8, ACY3, ADCK2, ADD1, ADD3, ADH1C, AFDN, AFF1, AFF4, AGPAT2, AGR3, AKAP1, AKAP5, ALDH1L1, ALDH6A1,
ALPG, ANKRD12, ANTKMT, AOC1, APOA2, APOBR, APOD, APOL6, ARHGAP32, ARHGAP8, ARHGEF10L, ARID1B, ARID4A, ARSD, ASAP1, ASB6, ASXL2, ATAD2, ATP2B2, ATP2C1, ATP8A1, ATRX, ATXN7L1, AUTS2, B3GALT5,
B4GALNT3, B4GALT6, BACH1, BAHD1, BARD1, BCL11A, BCL2L14, BCL2L15, BCLAF1, BCOR, BET1L, BLOC1S1, BLOC1S2, BLZF1, BORCS5, BORCS6, BORCS7, BORCS8, BPIFB2, BRCA1, BUD13, C14orf93, C15orf61, C17orf75, C19orf25,
C1orf21, C1orf35, C2orf42, C2orf72, C3orf38, C6orf89, CA1, CACFD1, CALCOCO2, CALML4, CAPN5, CAPN8, CASD1, CBX7, CCDC120, CCDC141, CCDC90B, CCRL2, CCSAP, CCSER1, CDH17, CDHR5, CDK10, CDK13, CDX1,
CDX2, CEACAM7, CEP57, CEP63, CEP95, CHST3, CLDN18, CLRN3, CLTB, CMTM5, CNKSR3, COA4, COQ4, COQ7, COX5A, CRACR2B, CRB3, CREBRF, CRH, CSGALNACT1, CTDSP1, CTSE, CTSS, CUX1, CWF19L2,
CX3CL1, CXCL3, CXXC5, CYBRD1, CYP3A5, CYP4V2, CYSTM1, DAPP1, DBX1, DECR2, DERL1, DHX58, DIABLO, DLG3, DNAJB9, DOCK6, DOLPP1, DPP4, DSC2, DTX3L, DUOX1, DUSP16, DYNLL2, E4F1, EDAR,
EHHADH, ELF1, ENOX2, ENTPD5, ENTR1, EPB41L2, EPC1, EPM2A, EPS8L3, EPSTI1, ERBIN, ERH, ERN1, ERN2, ERP44, ETFBKMT, ETHE1, FABP1, FABP2, FAM114A2, FAM177A1, FAM219B, FAM3A, FAM76B, FCGBP,
FER1L6, FH, FKBP15, FKTN, FLCN, FMO4, FMO5, FNIP1, FOS, FUT4, GALC, GALNT8, GAS2L3, GATA6, GCC2, GCNT1, GCNT3, GK, GK5, GLB1L2, GLT8D1, GLYCTK, GNA13, GOLIM4, GPA33,
GPR155, GPRIN2, GREM1, GSDMB, GSKIP, GTF2IRD2B, GUCY2C, HAAO, HBP1, HDHD3, HECA, HECW2, HEMGN, HEPH, HEXD, HMGCR, HMGCS2, HNF1A, HNRNPF, HOMEZ, HOXA13, HOXB8, HOXC11, HS3ST1, HSD11B2,
HSD17B2, HSP90AA4P, HYCC2, IBA57, IDH2, IFI35, IFNGR1, IGSF9, IL33, INF2, ING3, INO80E, INTS6L, IRF8, IRS2, IRS4, ISCA2, ITGA2B, ITGA9, IVD, JDP2, JMJD1C, JOSD1, KANSL1, KANSL3,
KCNQ1, KIAA1191, KIAA1328, KIF20B, KLK10, KMT2C, KMT2E, KRAS, KRCC1, L1TD1, LAMB4, LAMP3, LCOR, LGALS3, LGALS4, LGALS9C, LIMA1, LIPH, LNX1, LRATD1, LRCH1, LRIF1, LRRC7, LRRC75A, LZTS2,
MAGI3, MAOA, MAX, MBD6, MCTP2, METRNL, METTL25, MGAT3, MGAT4B, MIER3, MIX23, MMAB, MMP7, MOSPD2, MPND, MR1, MTFR2, MUC13, MUC2, MX2, MYNN, MYO15B, MYO1A, NAIF1, NAPEPLD,
NECTIN3, NFIL3, NFRKB, NMI, NOSTRIN, NPAS2, NPAT, NSUN7, OAS2, ODC1, PAGR1, PAK6, PARP14, PARP9, PCBD2, PCDHGA10, PCF11, PCK2, PCNT, PDC, PDIA2, PDZD11, PEAK1, PER2, PER3,
PEX11G, PHETA1, PHF20L1, PKP2, PKP4, PLA2G2A, PLCH1, PLEKHA6, PLEKHA7, PLEKHG3, PLS1, PMF1, POC1B, POC1B-GALNT4, POF1B, PPDPF, PPIL4, PPP1R1B, PPP4R4, PRDM11, PRDX3, PRLR, PTP4A3, PTPN13, PTPRH,
RAB11FIP4, RAB19, RAPGEF2, RBM3, RBM7, REG4, RETREG1, REXO2, RFLNA, RFWD3, RHBDL2, RHPN1, RNASET2, RP2, RPS10P5, RSAD2, RSRC1, RUFY1, SACK1E, SAP130, SAP30L, SATB1, SATB2, SCAMP2, SELENBP1,
SEMA4G, SFMBT1, SFT2D2, SFT2D3, SGMS2, SGPP2, SGSM1, SH2D5, SHROOM3, SLAMF6, SLC14A1, SLC25A23, SLC2A8, SLC35B3, SLC41A2, SLC46A3, SLC52A3, SLC66A3, SLFN13, SMIM19, SNAP47, SNX13, SNX30, SNX4, SOWAHB,
SP110, SP140L, SP6, SPAG17, SPATA13, SPIN3, SPTLC3, SREK1, SRRM1, SRSF5, SRSF7, SRSF8, SS18L2, ST6GALNAC1, STAM2, STRADB, STX17, SUCLG1, SUCLG2, SULT1A1, SULT2A1, SUMO1, SUPT20H, SURF6, SYTL5,
TAF13, TAF1C, TAF4B, TAFAZZIN, TATDN1, TBC1D12, TBXAS1, TCF7L2, TDRD12, TEAD4, TENT2, TIMM8A, TIMM9, TM9SF3, TMC5, TMCC2, TMEM128, TMEM129, TMEM184A, TMEM219, TMEM45B, TMEM97, TMF1, TMOD3, TMPRSS2,
TMT1B, TNNC2, TNRC18, TPRN, TRIAP1, TRIM14, TRIM15, TRIM2, TRIM27, TRIM39, TRIM6-TRIM34, TRIM8, TRIML2, TRPM2, TULP4, UBP1, UGT1A1, UGT1A10, UGT2B11, UGT8, USP20, USP54, UST, VEPH1, VIL1,
VMAC, VPS9D1, VSIG10, VSIG2, VTI1A, VWA8, WASHC2A, WDR25, WDR89, WTAP, XAF1, YDJC, YIPF2, ZBED3, ZBTB8A, ZCCHC8, ZDHHC14, ZDHHC23, ZDHHC5, ZNF106, ZNF148, ZNF219, ZNF274, ZNF282, ZNF385B,
ZNF639, ZNF701
